Arthrobacter sp. P1: curated Gene Ontology annotations
Source: UniProt-GOA
Evidence codes: ISS sequence or structural similarity

primary methylamine oxidase activity (molecular function, GO:0008131)
- maoII (Copper methylamine oxidase): enables, ISS
- maoI (Primary amine oxidase): enables, ISS
